RGS3
Homo sapiens, Enrichr library BioPlex 2017

Set type: proteins that physically interact with the named protein or belong to its complex
Resource: http://bioplex.hms.harvard.edu/

Genes (32):
- CORO2A (coronin 2A)
- EFNB1 (ephrin B1)
- ZNF646 (zinc finger protein 646)
- KLHL23 (kelch like family member 23)
- CRAT (carnitine O-acetyltransferase)
- KIAA0232 (KIAA0232)
- KCTD17 (potassium channel tetramerization domain containing 17)
- ZNF324B (zinc finger protein 324B)
- RBAK (RB associated KRAB zinc finger)
- ATG9A (autophagy related 9A)
- ISCA1 (iron-sulfur cluster assembly 1)
- CEP72 (centrosomal protein 72)
- REL (REL proto-oncogene, NF-kB subunit)
- SEPTIN10 (septin 10)
- CEP44 (centrosomal protein 44)
- SEPTIN8 (septin 8)
- SKAP2 (src kinase associated phosphoprotein 2)
- ISCA2 (iron-sulfur cluster assembly 2)
- PDLIM7 (PDZ and LIM domain 7)
- KLHL24 (kelch like family member 24)
- ZSCAN30 (zinc finger and SCAN domain containing 30)
- KCTD2 (potassium channel tetramerization domain containing 2)
- UACA (uveal autoantigen with coiled-coil domains and ankyrin repeats)
- ZKSCAN8 (zinc finger with KRAB and SCAN domains 8)
- ZNF24 (zinc finger protein 24)
- EFNB3 (ephrin B3)
- CKAP4 (cytoskeleton associated protein 4)
- ZNF446 (zinc finger protein 446)
- ZNF397 (zinc finger protein 397)
- EFNB2 (ephrin B2)
- SEPTIN2 (septin 2)
- ZNF460 (zinc finger protein 460)
